# establishment of meiotic spindle orientation

Organism: Rattus norvegicus
Source: Gene Ontology annotations
Aspect: biological process
Evidence codes: IEA electronic annotation; ISO sequence orthology; ISS sequence or structural similarity

Any process that set the alignment of meiotic spindle relative to other cellular structures.

Genes annotated directly (4):
- Ska2 (spindle and kinetochore associated complex subunit 2): involved in, ISS; ISO
- Ska3 (spindle and kinetochore associated complex subunit 3): involved in, ISS; IEA; ISO
- Ska1 (spindle and kinetochore associated complex subunit 1): involved in, ISS; ISO
- Mos (MOS proto-oncogene, serine/threonine kinase): involved in, ISS (happens during female meiosis I); ISO

Identifier: GO:0051296
Synonyms: establishment of spindle orientation involved in meiotic cell cycle; meiotic spindle orientation; orienting of meiotic spindle
Parent terms: is a establishment of spindle orientation; is a establishment of meiotic spindle localization
